# lateral inhibition

Organism: Macaca mulatta
Source: Gene Ontology annotations
Aspect: biological process
Evidence codes: IEA electronic annotation

Signaling between cells of equivalent developmental potential that results in these cells adopting different developmental fates. An example is the suppression by cells with a particular fate of the adoption of the same fate by surrounding cells.

Genes annotated directly (1):
- DLL1 (delta like canonical Notch ligand 1): involved in, IEA

Identifier: GO:0046331
Parent terms: is a cell-cell signaling involved in cell fate commitment
